Organism: Homo sapiens
Source: Probes & Drugs

Targets (4):
- NPSR1 (neuropeptide S receptor 1): biochemical pActivity 5.3
- FFP: biochemical pActivity 4.05
- LMNA (lamin A/C): biochemical pActivity 5.95
- ALDH1A1 (aldehyde dehydrogenase 1 family member A1): biochemical pActivity 4.45

Compound: R(-)-Denopamine
